Transcription factor: ZNF117 (zinc finger protein 117)
Species: Homo sapiens
Database: ChEA3 tissue library, ovary
Content: genes co-expressed with the factor in samples of this tissue

Co-expressed genes (300):
ERV3-1, ZNF33A, ZNF107, ZNF292, SORL1, ARHGAP5, PHIP, ZNF737, CREBRF, PIP, ZNF91, ZBTB41, ZNF680, EPC1, MIA3, ZMYM6, UBR2, AP000769.1, KCTD12, ZNF493, ZNF254, AC007000.10, AKAP9, KMT2C, HEATR5A,
ZNF518A, ZNF626, SUMO2P8, RICTOR, KLHL24, ZKSCAN1, PHC3, SLC15A2, BIRC6, SNX13, RP11-384L8.2, BPIFB2, ZNF138, UBN2, AFTPH, ZNF800, RALGAPA1, PPM1A, ATF7IP, ZNF708, KDM7A, PATJ, PLCG2, FGD4, VPS13C,
SFT2D2, MKLN1, TC2N, ZNF678, PPP1R9A, HSPE1P13, PLXDC2, PCMTD1, STEAP2, CHL1, ZNF354B, SCAI, AVL9, RBM12B, ZBTB37, LPP, IRF2BP2, PIGR, KANSL1L, ZNF644, CLOCK, TIA1, SUCO, ATOSA, HIPK3,
ZNF148, CARF, MUCL1, ALG10B, SCAF11, ATP5MKP1, HAPSTR1, MTND5P26, SYAP1, BNIP3P40, PHF20L1, RP11-705C15.2, CCNT2, MON2, ZNF451, SOS2, PIAS2, DENND1B, RP11-313J2.1, KB-1562D12.2, THADA, SYNE2, PPP4R3B, AC003989.3, BAZ2B,
KDM6A, XIAP, NAALADL2, GMNC, HSPE1P11, BRWD1, CP, CHCHD4P5, TTC3, SPG11, RP13-492C18.1, RP11-829H16.5, RO60, ZMYM2, INO80D, PNRC1, MAN1A2, NDUFB4P6, SESN3, ZBTB44, CTD-2245F17.3, RAB22A, MTND2P2, FRMD4B, ATM,
FNIP1, ZFP62, CREB1, OXR1, LMBRD2, SLC35A3, ZBTB10, ZNF33B, ZNF208, N4BP2L1, ZNF506, MORC3, ZC3H11A, SH3YL1, ZNF93, KRIT1, ZNF681, EDEM3, ZNF770, AGO3, BPIFB1, TOPORSLP, RBM39, SSR1, RP11-211A18.1,
TMEM260, EIF4E3, TMEM106B, BICRAL, BNIP3P33, SP3, GPCPD1, GOLGB1, ELF2, ZNF43, ZNF268, ZNF84, NIPAL2, KIDINS220, RPL7L1P2, KCND2, LRBA, PPP1CB, GDAP2, USP34, ZNF322, HBP1, ARID4B, ZNF812P, PUM2,
BMPR2, PEX1, ZNF253, BPIFA1, CEP68, YIPF4, THUMPD1, CTD-2144E22.11, RNPC3, VCPIP1, CHD2, CD46, SLC30A7, VPS13D, ARID2, SKIL, ADNP, RNF103, ENPP4, SENP7, KB-1562D12.3, RP11-631M6.3, FNBP1L, OR13C1P, SMAD2,
ZNF704, EIF4A1P12, SMIM14, AGO4, TP53INP1, ZBTB20, GTF2I, TM9SF2, PCMTD2, AC002429.4, TRIM38, OMA1, ZNF426, RP11-655M14.14, RASEF, PBX1, EIF2AK2, WASL, ST3GAL6, WDFY3, ZC3H6, RIPOR2, NIPBL, RP5-1050K3.3, ARGFXP1,
DDX17, EXOC4, ZMYM4, FBXL4, MSMB, NDUFAF4P4, TCP11L2, AHR, DDX6, ZNF721, ATP8A1, NRSN1, ARHGAP26, MTCO2P19, ZNF37A, TNFSF10, PTPN4, RP11-629O1.3, PSME4, USP3, NKTR, CAPN7, BCLAF3, NCOA1, ASH1L,
ESR1, HIVEP1, ZBED6, GLUD1P9, TBL1XR1, ZNF441, POF1B, XRN1, VMP1, FBXO21, IFI44L, POLR1HASP, ZNF655, RP11-427P5.2, PARP8, ZFX, FAM8A1, PPIP5K2, GLRX5, GOLM2, EXOC1, DCAF10, RIF1, DPY19L4, RC3H1,
DCUN1D1, REST, RP11-277I20.2, RRM2P3, EHF, LIFR, TLR4, ZNF443, MTATP6P19, TFEC, SF3B1, MGAT4A, RIMBP3C, FBXL5, RP11-580P21.1, GTPBP10, RP11-311B14.1, IQGAP1, SOS1, MAP9, FEM1B, AC159540.14, PAICSP6, SMC5, AC024067.1
